ARISTOLOCHIC ACID
Homo sapiens, DGIdb

Targets (5):
- TAS2R31 (taste 2 receptor member 31): agonist; GuideToPharmacology
- TAS2R43 (taste 2 receptor member 43): agonist; GuideToPharmacology
- MAPT (microtubule associated protein tau): DTC
- NFE2L2 (NFE2 like bZIP transcription factor 2): DTC
- TAS2R14 (taste 2 receptor member 14): agonist; GuideToPharmacology
